Organism: Homo sapiens
Source: Rat Genome Database disease ontology annotations
Evidence codes: EXP inferred from experiment; IAGP association of genotype and phenotype

Genes annotated directly (1):
- GDF6 (growth differentiation factor 6): EXP from CTD; IAGP from OMIM; IAGP from ClinVar PMID:18425797; 7 more

Disease: isolated microphthalmia 4
An isolated microphthalmia that has material basis in mutation in the GDF6 gene on chromosome 8q22.
Identifier: DOID:0060836
Synonyms: MCOP4
Parent terms: is a monogenic disease; is a isolated microphthalmia
